microRNA set: L-methionine salvage (GO:0071267)
Species: Mus musculus
Database: miEAA, GO Annotations indirect mature

microRNAs (3):
mmu-miR-1192, mmu-miR-128-3p, mmu-miR-495-3p
